Organism: Homo sapiens
Source: miEAA, NPInter mature

microRNAs (26):
- hsa-miR-3064-3p
- hsa-miR-302a-3p
- hsa-miR-769-3p
- hsa-miR-4644
- hsa-miR-302c-3p
- hsa-miR-302b-3p
- hsa-miR-138-2-3p
- hsa-miR-193b-3p
- hsa-miR-520a-3p
- hsa-miR-324-3p
- hsa-miR-515-3p
- hsa-miR-149-3p
- hsa-miR-3164
- hsa-miR-452-3p
- hsa-miR-335-3p
- hsa-miR-373-3p
- hsa-miR-331-3p
- hsa-miR-520e-3p
- hsa-miR-6504-3p
- hsa-miR-22-3p
- hsa-miR-372-3p
- hsa-miR-302d-3p
- hsa-miR-1913
- hsa-miR-519e-3p
- hsa-miR-3176
- hsa-miR-520d-3p

microRNA set: FKRP
